Organism: Homo sapiens
Source: DisGeNET, all sources
Class: Disease or Syndrome

Score below 0.1, mostly text-mined (8):
UCK2, CMPK1, CD79A, HLA-A, IGHA1, NLRP3, LOC102723407, LOC102724971

Disease: Haemophilus Infections
UMLS: C0018482
